# chronic myelogenous leukemia, BCR-ABL1 positive

Organism: Rattus norvegicus
Source: Rat Genome Database disease ontology annotations
Evidence codes: ISO sequence orthology

A chronic myeloid leukemia that is characterized by an abnormally high number of neutrophils and the expression of the BCR-ABL1 fusion gene.

Genes annotated directly (19):
- Wt1 (WT1 transcription factor): ISO from CTD PMID:17157168
- Prtn3 (proteinase 3): ISO from CTD PMID:17157168
- Ca9 (carbonic anhydrase 9): ISO from CTD PMID:17157168
- Mapk14 (mitogen activated protein kinase 14): ISO from CTD PMID:16818652
- Per2 (period circadian regulator 2): ISO from CTD PMID:16999817
- Hspa5 (heat shock protein family A (Hsp70) member 5): ISO from CTD PMID:23777986
- Gstp1 (glutathione S-transferase pi 1): ISO from CTD PMID:20843134
- Hmmr (hyaluronan-mediated motility receptor): ISO from CTD PMID:17157168
- Cry1 (cryptochrome circadian regulator 1): ISO from CTD PMID:16999817
- Bcr (BCR activator of RhoGEF and GTPase): ISO from CTD PMID:15604220
- Birc5 (baculoviral IAP repeat-containing 5): ISO from CTD PMID:16254145
- Abl1 (ABL proto-oncogene 1, non-receptor tyrosine kinase): ISO from CTD PMID:15604220
- Per1 (period circadian regulator 1): ISO from CTD PMID:16999817
- Pramex1 (PRAME like, X-linked 1): ISO from CTD PMID:17157168
- Tert (telomerase reverse transcriptase): ISO from CTD PMID:17157168
- Bmal1 (basic helix-loop-helix ARNT like 1): ISO from CTD PMID:16999817
- Per3 (period circadian regulator 3): ISO from CTD PMID:16999817
- Cry2 (cryptochrome circadian regulator 2): ISO from CTD PMID:16999817
- Alox5 (arachidonate 5-lipoxygenase): ISO from CTD PMID:19503090

Identifier: DOID:0081088
Synonyms: chronic myelogenous leukemia, BCR/ABL positive; chronic myelogenous leukemia, BCR-ABL positive
Parent terms: is a chronic myeloid leukemia
